Organism: Homo sapiens
Source: Enrichr library DisGeNET
Set type: genes associated with a disease
Resource: https://www.disgenet.org

Genes (23):
- ADM (adrenomedullin)
- FLT1 (fms related receptor tyrosine kinase 1)
- SOD2 (superoxide dismutase 2)
- SLC6A3 (solute carrier family 6 member 3)
- KDR (kinase insert domain receptor)
- HTRA2 (HtrA serine peptidase 2)
- CAT (catalase)
- COL1A1 (collagen type I alpha 1 chain)
- POLR1C (RNA polymerase I and III subunit C)
- PTGS2 (prostaglandin-endoperoxide synthase 2)
- PDIA3 (protein disulfide isomerase family A member 3)
- PSEN1 (presenilin 1)
- IGF2 (insulin like growth factor 2)
- SOD1 (superoxide dismutase 1)
- ERCC2 (ERCC excision repair 2, TFIIH core complex helicase subunit)
- ERCC3 (ERCC excision repair 3, TFIIH core complex helicase subunit)
- XRCC1 (X-ray repair cross complementing 1)
- KISS1 (KiSS-1 metastasis suppressor)
- VEGFA (vascular endothelial growth factor A)
- PSEN2 (presenilin 2)
- MAP2 (microtubule associated protein 2)
- SHPK (sedoheptulokinase)
- TH (tyrosine hydroxylase)

Gene set: Asphyxia Neonatorum
